P2RXs -> Synaptic Transmission
Homo sapiens, Enrichr library Elsevier Pathway Collection

Set type: genes taking part in a curated pathway
Resource: http://www.transgene.ru/disease-pathways/

Genes (14):
SLC17A8, SLC6A12, P2RX4, P2RX5, SNAP23, SNAP25, SLC32A1, SYT7, P2RX1, P2RX3, SLC17A7, SLC17A6, P2RX2, P2RX7
